Organism: Macaca mulatta
Source: Gene Ontology annotations
Aspect: biological process
Evidence codes: IBA biological aspect of ancestor; IEA electronic annotation

Genes annotated directly (1):
- AP1AR (adaptor related protein complex 1 associated regulatory protein): involved in, IEA

Genes annotated directly: involved in, IBA (9):
- ARFIP1 (ADP ribosylation factor interacting protein 1)
- ARFIP2 (ADP ribosylation factor interacting protein 2)
- BRK1 (BRICK1 subunit of SCAR/WAVE actin nucleating complex)
- CARMIL1 (capping protein regulator and myosin 1 linker 1)
- CARMIL2 (capping protein regulator and myosin 1 linker 2)
- CARMIL3 (capping protein regulator and myosin 1 linker 3)
- LOC114672186
- LOC720791
- PICK1 (protein interacting with PRKCA 1)

Further genes annotated to more specific terms (10):
WASF1, HIP1R, CYFIP1, NCKAP1, WASF2, CORO1B, WASF3, CTNNA2, FCHSD2, DNAI3

GO term: regulation of Arp2/3 complex-mediated actin nucleation
Any process that modulates the frequency, rate or extent of actin nucleation mediated by the Arp2/3 complex and interacting proteins.
Identifier: GO:0034315
Parent terms: is a regulation of actin nucleation
Regulates: regulates Arp2/3 complex-mediated actin nucleation
Child terms with annotated genes: negative regulation of Arp2/3 complex-mediated actin nucleation (4); positive regulation of Arp2/3 complex-mediated actin nucleation (7)
